spermine transmembrane transporter activity
Mus musculus, Gene Ontology annotations

Enables the transfer of spermine from one side of a membrane to the other. Spermine is a polybasic amine found in human sperm, in ribosomes and in some viruses, which is involved in nucleic acid packaging. Synthesis is regulated by ornithine decarboxylase which plays a key role in control of DNA replication.

Identifier: GO:0000297
Parent terms: is a polyamine transmembrane transporter activity
Aspect: molecular function
Evidence codes: ISO sequence orthology; ISS sequence or structural similarity

Genes annotated directly (1):
- Slc45a4 (solute carrier family 45, member 4): enables, ISS; ISO
